Organism: Caenorhabditis elegans
Source: WormEnrichr library GO Molecular Function AutoRIF
Set type: genes linked to the term through PubMed papers that mention both

Genes (42):
acc-1, acc-2, acn-1, alfa-1, alkb-8, apl-1, cas-2, casy-1, ced-10, cpg-2, cul-4, daf-1, daf-16, dyn-1, eral-1, F46C5.9, gbas-1, gld-1, gpa-3, grl-21, hbl-1, hmr-1, igdb-2, lgc-53, lig-4,
lin-28, lin-41, mig-2, nab-1, nhr-25, odr-8, pgp-9, ptr-24, rac-2, smo-1, spe-42, spe-9, swip-10, syd-1, unc-22, unc-49, unc-50

Gene list: amino acid binding (GO:0016597)
